Organism: Mus musculus
Source: ChIP-Atlas target genes
Method: ChIP-seq peaks within 1 kb of the transcription start site, averaged over public experiments; at most 1,000 genes are listed

Genes ranked by mean peak score (576):
Ccdc57, Dus1l, Mrpl44, Trp53rkb, Tatdn3, Nsl1, Rad54l2, Dffb, Cep104, Drg2, Smg8, B4galt7, Cpsf1, Rab33b, Mrpl21, Ighmbp2, Nme1, Chordc1, Vps25, Mtg1, Ap1g1, Taco1, Stx16, 5730455P16Rik, Dcaf10,
Usp30, Ddost, Dpy19l4, Ube2j2, Trp53rka, Bms1, Mrps31, Ndufs7, Pex3, Adat2, Mrpl39, Mkrn3, Dmap1, Eif4e2, Rbm34, Cep135, Rgl2, Mrpl1, Med23, Acsf3, Srp19, Galk2, Cops2, Mphosph10, Mcee,
Mrpl58, Psmg3, Fra10ac1, Klhdc4, Mrpl30, Mitd1, Sec13, Ints12, Gstcd, Tbc1d7, Rps19bp1, Nup54, Cdc16, Klhl20, Rpl29, Mrpl3, Wdr36, Rrp15, Edc4, Ndufa12, Kctd5, Zfp276, Vps9d1, Zfp11, Vps51,
Ttc4, Cnot10, Ndufaf1, Fam8a1, Cdk5rap1, Lsg1, Commd2, Tmem101, Ap3s2, Dnttip2, Sec22b, Psmf1, Snrnp27, Mrps18c, Helq, Rnf185, Rbm28, Chchd2, Uspl1, Banp, Txnl4b, Dhx38, Pgk1, Sf3a3, Champ1,
Nuf2, Stx18, Snrpd3, Gucd1, Mterf4, Acp2, Slc39a13, Exosc4, Pcid2, Cul4a, Gpatch8, Hemk1, Mtmr9, Utp3, Fam149b, Ecd, Tmem222, Tmem242, Slc39a3, Opa1, Cacybp, Trub2, Golga3, Fbxw8, Ddx56,
Tars2, Trip4, Stoml2, Fibp, Sugct, Mplkip, Nploc4, Wdr11, Tefm, Prrg2, Nosip, Slc33a1, Ccar2, Ssbp1, Zbtb45, Mrpl20, Ppip5k2, Gin1, Dhx33, Ppil3, Nif3l1, Wdr24, Nudt15, Btbd8, Top3b,
Mkrn2, Isy1, Pigq, Krr1, Nelfb, 4930453N24Rik, Nsa2, Gfm2, Nfkbil1, Man2c1, Atp6v1g2, Vps52, Rps18, Ift56, Dcp1a, Yipf2, Timm29, Yju2, Mnat1, 2310057M21Rik, Gtf3c3, Mrpl16, Npas4, Rps7, Slc39a6,
Pigc, Elp2, Appl2, 4930558K02Rik, Fem1b, Ndufc2, Ndufs3, Kbtbd4, Rtel1, Cfap298, Acbd6, Zpbp, Aar2, Tmem41b, Tma16, Ddx55, Dnajc24, Nvl, Zmpste24, Eif3f, Naa35, Zfp668, Zfp646, Plekhm3, Tsen15,
Gtf2h2, Otud7b, Lrriq3, Fpgt, Dhodh, Mrps34, Eme2, Rbbp8nl, Ankrd40, Sar1b, Trdmt1, Tsnax, Ndufs1, Eef1b2, Ccz1, Mettl9, Antkmt, Tut1, Ccnc, Rnf6, Dguok, Bbs1, Tbp, Rpl37, Ints5,
Ptpn21, Sdhaf3, Arl6ip4, Mtbp, Mrpl13, Slc35a3, Tor1aip2, Tor1aip1, Polr3b, Agk, Bag6, Gemin7, Stard3, Rab23, Psmg1, Vwa8, Ppp1r11, Zfp959, Ddx1, Them4, Aaas, Ube2g2, Anapc5, Fam227b, Dtwd1,
Jrk, Ino80b, Vps45, Pus10, Zfp579, Wdr25, Wars1, Nol12, Dad1, Abhd4, Mlec, Med17, Nmnat1, Lzic, Gtf2h4, Ift38, 1700037C18Rik, Vamp1, Ybey, Ncbp2, Mcm3ap, Ncbp2as2, Sharpin, Maf1, Cacng2,
Tbc1d19, Vmp1, Ptrh2, Gtf3c5, Itgb1bp1, Cpsf3, Rexo4, Ndufaf7, Cebpz, Nsfl1c, Sspn, Tmem69, Srek1ip1, Eefsec, Cwc27, Rbbp5, Pemt, Tufm, Il17re, Etfbkmt, Zfp408, Zfp119a, Ints14, Klhdc2, Fbxo22,
Aurkaip1, Slc44a1, Ublcp1, Mtif2, Bloc1s6, Sppl2a, Zfp580, Tmem68, Tgs1, Zfp606, Prom2, Zfp770, Cops4, Mettl23, Mrpl53, Spout1, Ndufb3, Hycc2, Invs, Erp44, Cnpy3, Syt8, Sfi1, Psph, Cct6a,
Psmc2, Faf1, Polr1b, Ddx18, Nudcd3, Bnip2, Chchd5, Slc44a2, Gtpbp3, Uba5, Acad11, Cldn4, Dpp9, Zdhhc6, Vti1a, Oasl1, Itgb3bp, Siral2, Efcab7, Tep1, Ankrd13c, Atpaf1, Tada3, Arpc4, Senp1,
Pfkm, Nudt5, Cdc123, Naxe, Nbn, Ubiad1, Tnpo3, Dnajc2, Mrpl48, Epn3, Mre11a, Ankrd49, Dynll1, 1110038F14Rik, Rnaset2b, AU018091, Iqsec3, Pih1d2, Nkapd1, Zfp433, Gm32687, Exd2, Rnaseh2b, Ccdc91, Kmt2a,
Cwc22, Neu3, Golga7b, Arhgef10l, Zer1, Gtse1, Smg7, Ptcd2, Mrps27, Psmd3, Lrrc49, Celsr3, Arhgap9, Fam177a2, Fam177a, Nol8, Cenpp, Msx2, Zfp114, Srrt, Cdk12, Slc15a4, Smarcd2, H4f16, Brf2,
Zfp523, Prpf4b, Aldh3b2, Snap25, Barhl1, Rab15, Zc3h11a, Zbed6, Birc6, Fam219b, Palb2, Dctn5, Nkap, 2310030G06Rik, Trmu, Mageb16, Las1l, Dhrs7b, Ovol2, Rhox4g, Tjp2, Cltc, Bcam, Parp11, Enpp4,
Ube3b, Kctd10, Hspa5, Tdrd7, Gga1, Cald1, Usp8, Trpm4, Rhox4f, 1700008O03Rik, Tmem54, Vamp4, Mrpl40, Hira, H4c18, Styxl1, Rbck1, Mdh2, Tmem234, Eif3i, Tspan9, Xrcc5, Zfp54, Fbxl15, Lig4,
Abhd13, Igsf9, Ctu1, Tgm1, Nop16, Higd2a, Snrnp200, 1810024B03Rik, Jund, Fam98b, Snx18, Erdr1x, Eif3m, Ubxn8, Tead4, Ptpn14, Pdss1, Supt7l, Slc4a1ap, Il2rb, Heatr5a, Zkscan8, Rhox4d, Rhox4c, Pcnx3,
Map3k11, B4gat1, Serhl, Nlrx1, Ppan, Iftap, Map3k7, Spdl1, Rttn, Ano8, Rmp24, Tssk6, Prss22, Ndufa13, Rhox4a, Gpx1, Eloa, Cblc, Fbxo6, Shmt1, Cpped1, Haus6, Mrps15, Atp8b1, Tmem267,
Rhox4e, Rhox4b, Zbtb11, Eif4a3, Cyb5r4, Rnaset2a, Ilf2, Mars2, Wdr70, Grhl2, Glrx, Nr1h2, Aqr, Gcnt2, Polr3e, Or14a257, Prmt5, Homer1, Tm9sf3, Tbc1d15, H4c6, Tex14, Hdc, Txn2, Arg1,
Cldn8, Cacng3, Phf12, Pgap3, Mfsd12, Agbl5, Oxld1, Ccdc137, Wdr77, Pabpc4, Gm9, Atp5pb, Raf1, Atp6v0a1, Ippk, Lypd11, Jup, Pygo2, Mpzl3, Dhx8, Pdcd5, Tmem115, Sde2, Amz2, Txnip,
Ndufs2, Rps29, Pxk, S100a3, Rbm41, Zfp637, Adck1, Ubr1, Tmco1, Fyco1, Clcn4, Ubac2, Tnnt3, Thumpd3, Cdc20, Tppp3, Hrh1, Prkcsh, Odad3, Gemin2, Tmem167b, Actl6a, Naxd, Rer1, Morn1,
Surf6

Factor: Foxj2 (forkhead box J2)
